Set: LINC01521
Species: Homo sapiens
Database: Enrichr library lncHUB lncRNA Co-Expression
Set type: genes whose expression correlates most with the named gene across public RNA-seq samples
Resource: https://amp.pharm.mssm.edu/lnchub/

Genes (100):
DSCAM, EIF4ENIF1, DHX30, GPR173, MIEF1, DENND5A, KIAA1549, PTPRA, KDM4D, CLCN6, SYNGR1, FAM120C, MEGF8, DCAF7, ARNT2, PMS2, MTCL2, PCYT1B, YLPM1, DPYSL4, IP6K1, SLITRK2, RPTOR, SHISA7, BCL7A,
OPHN1, NLGN2, FAM168B, TCF12, APBA2, RBSN, TEX22, CDK5R1, TAB1, GAREM2, DLGAP1, SYT11, FBXW8, POMGNT2, SEPTIN3, PHLPP1, PTPRS, FOXRED2, USP11, MDGA2, ZNF843, ZKSCAN2, KIF3C, SRGAP3, ADAM22,
TNPO2, IGSF11, RPAP1, CLASP1, LRRTM3, GPSM1, PATZ1, LSAMP, ZBTB47, PRRC2B, TMEM94, NRXN2, MYEF2, ELMO2, MTCL3, UNK, SF3A1, ZMYM3, DNAJC18, SOX6, CLASP2, ATAT1, AGPAT1, SNRNP200, SMARCC2,
NCAM1, TECPR2, MAP2, PRRC2A, CRACD, NLGN1, PIP4K2B, IPO9, ADGRL3, FAM168A, RTL6, LINGO1, SALL2, SYNGAP1, ZNF853, TSPYL4, PNMA1, RAB6B, KIF1B, TTYH2, ZNF425, ZC3H7B, MTSS2, PCDHGC3, TBC1D5
